Organism: Homo sapiens
Source: ChEA3 tissue library, pancreas
Content: genes co-expressed with the factor in samples of this tissue

Co-expressed genes (300):
LIMD2, SH3BP1, CSK, ZNF362, ARRB2, FAM110A, HLA-DPB1, MOB3A, MYO1F, IFI16, LSP1, PTPN6, GMIP, PLEKHO2, SPI1, RGS19, PIK3CD, LAPTM5, FGD3, DOK3, STK10, SH2B2, GPSM3, BRD3, RBM38,
AKNA, KIF21B, PPP1R18, FES, IRF8, CYTH1, WAS, FGR, RAC2, RGS14, EPS15L1, PSTPIP1, MIER2, ITGAM, CYTH4, CD7, LCP1, REST, GRK6, UACA, PRAM1, BCL11A, ARHGAP30, POU2F2, MYO9B,
SEPTIN6, JAML, ARHGAP9, KLF2, INPP5D, STARD5, JAK3, APOL3, HCLS1, SLA, FRAT2, NCF4, CORO1A, AIF1L, CNN2, BANP, AC009950.1, BCL11B, TRANK1, DEF6, RARA, LRRC25, CSF3R, MYO1G, HVCN1,
RIN3, GNAI2, NCKAP1L, RNF44, NHERF2, CCDC69, IL16, GPBAR1, HSPA12B, PRR5L, SPECC1, SH2D3C, CFP, PPP1R12A, ZC3H13, TYROBP, MTMR14, SNX20, DOCK8, RNF166, AC005086.3, RCSD1, SP140, ABI3, PLEKHF1,
HCK, PIK3R5, FCGR3A, PRKX, MAPK7, ARHGDIB, CNTRL, NADK, PTPRE, DISC1, FAM78A, VAV1, PTPRCAP, PPP1R9B, GIMAP1, FNBP1, RENBP, TRIM38, CD37, RASSF2, LILRB3, BAZ1A, ARHGAP17, EPSTI1, TMEM256-PLSCR3,
FERMT3, EFHD2, ARHGAP25, PCED1B, PTPRC, IKZF3, EVI2B, MYD88, NCF1, KDM2B, SASH3, PKP4, PARVG, THEMIS2, HOMER3, TASL, TLE3, SLAMF6, LCK, IRAG2, PHOSPHO1, FMNL1, CCDC88C, TRBC1, CTB-133G6.1,
HRH2, SIPA1, PLEKHG1, JDP2, BATF, FGD2, MEFV, DOCK2, ZYX, PDE7A, BIN1, PLEKHO1, CDC37, DBNL, APBB1IP, STK38, RIPOR2, HLA-DPA1, EGLN2, UCP2, MNDA, MATK, ZFP91-CNTF, LYL1, AIF1,
SHKBP1, RP11-75L1.2, SIGLEC9, KIAA0930, PALMD, IL2RB, KCNAB2, NCF2, TAGAP, MFNG, ICAM3, CASP1, CARD8, APBA2, HK3, PPM1M, STK17B, CD300A, SELL, TSPAN18, EMILIN2, GVINP1, TLR4, SYK, NATD1,
CEACAM3, EVL, C11orf21, GNA15, LCP2, CD3E, NHSL2, TIPE2, CLEC7A, FYB1, PTPN7, RFTN1, RASA3, CD48, IRF5, FPR1, LST1, CALHM6, FAM53B, CD53, ARHGAP45, TGFB1, LILRA4, CLEC2D, PAQR8,
PREX2, CD2, PIK3CG, RESF1, L3MBTL3, AL078584.1, IKZF1, SMARCC2, TMEM71, NCF1B, NKG7, GYPC, LY86, RASGRP4, APOBR, CALM3, PTK2B, APOBEC3D, TAOK3, STK4, C19orf38, TRAC, SLC25A37, CCL14, GIMAP7,
DTHD1, CD52, CNTLN, FRAT1, NCR1, TRAF3IP3, GIMAP4, S100A9, IGSF6, TCF7L2, RP11-1094M14.8, USF2, FLI1, CWF19L2, PIK3R6, EVI2A, GIMAP5, CSNK1G2, SAMHD1, PRKD2, GIMAP2, PLEK, CYTIP, PTPN22, OTUD5,
AOAH, IRAK3, RP11-686D22.10, FKBP8, MSL3, CEP128, SNAI3, MAP4K1, PYCARD, CCDC9, NUP62, LEF1, FCHO1, FCGR3B, CTB-50L17.10, GIMAP6, MARCO, ERF, AIM2, NKIRAS2, GAPT, ZNF219, NOD2, C1orf115, LILRB2

Transcription factor: ZNF385A (zinc finger protein 385A)
